Organism: Homo sapiens
Source: Harmonizome dataset GeneRIF Biological Term Annotations
Set type: biological term
Association: gene-biological term associations from literature-supported statements describing functions of genes
Measurement: association by literature curation

Genes (45):
RGS16, AR, RB1, STAT3, BUB1B, RCOR1, PROX1, PRKCB, NR2E1, NEUROD1, RNF168, CACUL1, ALB, CYP7A1, CSNK2A1, TERT, ESCO1, CTNNB1, MAD2L1, KDM3A, LEFTY1, TP53, FBP1, SETDB1, G6PC1,
TAL1, KDM4A, GFI1, HDAC1, E2F1, DKK1, CDH1, KDM1A, ESR1, VEGFA, SETD7, RBP2, HIF1A, H3-4, KDM5B, CTBP1, SNAI1, SFMBT1, DNMT1, KDM4C

Set: lsd1
